InterPro Predicted Protein Domain Annotations
Organism: Homo sapiens
Source: Harmonizome
Protein domains predicted for gene products based on sequence similarity to known domain signatures

TRIP10 (Cdc42-interacting protein 4)
NR1H2, NR1H3 (Liver X receptor)
UQCC1 (Ubiquinol-cytochrome c chaperone/UPF0174)
MAP1A (Microtubule associated protein 1A)
PIN1 (Peptidyl-prolyl cis-trans isomerase, PpiC-type, conserved site)
TUBE1 (Epsilon tubulin)
SLC12A4 (K/Cl co-transporter 1)
ZMPSTE24 (CAAX prenyl protease 1)
ELP4 (Elongator complex protein 4)
EEF1A1, EEF1A2 (Translation elongation factor EF1A, eukaryotic/archaeal)
CSTF3, PDCD11 (Suppressor of forked)
PHIP (PH-interacting protein)
ESD (S-formylglutathione hydrolase)
PSPH (Phosphoserine phosphatase, domain 2)
SPATA20 (Spermatogenesis-associated protein 20)
NCOA1, NCOA2, NCOA3 (Nuclear receptor coactivator, Ncoa-type, interlocking)
TUFM (Translation elongation factor EFTu/EF1A, bacterial/organelle)
PRPF19 (Pre-mRNA-splicing factor 19)
EPS8 (Epidermal growth factor receptor kinase substrate 8)
SNX30 (Sorting nexin-30)
FGF6 (Fibroblast growth factor 6)
TJP1, TJP2, TJP3 (Tight junction protein ZO)
BLMH (Peptidase C1B, bleomycin hydrolase)
WDR88 (Pyrrolo-quinoline quinone repeat)
SMC5 (Structural maintenance of chromosomes protein 5)
F3 (Tissue factor)
UQCRQ (Cytochrome b-c1 complex subunit 8)
TKFC (Dak kinase)
PGD (6-phosphogluconate-binding site)
HIF1A (Hypoxia-inducible factor-1 alpha)
